Organism: Homo sapiens
Source: miEAA, GO Annotations indirect mature

microRNAs (134):
hsa-miR-4804-3p, hsa-miR-4501, hsa-miR-190a-3p, hsa-miR-548h-5p, hsa-miR-548i, hsa-miR-4306, hsa-miR-223-5p, hsa-miR-548p, hsa-miR-501-5p, hsa-miR-548ae-5p, hsa-miR-3137, hsa-miR-548o-5p, hsa-miR-2114-3p, hsa-miR-367-3p, hsa-miR-4635, hsa-miR-185-5p, hsa-miR-302c-3p, hsa-miR-329-3p, hsa-miR-4473, hsa-miR-3177-5p, hsa-miR-3924, hsa-miR-4272, hsa-miR-92b-3p, hsa-miR-1270, hsa-miR-211-5p,
hsa-miR-548c-5p, hsa-miR-1183, hsa-miR-4252, hsa-miR-548ab, hsa-miR-203a-3p, hsa-miR-548l, hsa-miR-4328, hsa-miR-5009-3p, hsa-miR-653-5p, hsa-miR-8485, hsa-miR-4531, hsa-miR-620, hsa-miR-6867-5p, hsa-miR-223-3p, hsa-miR-3942-5p, hsa-miR-5011-5p, hsa-miR-4766-3p, hsa-miR-488-5p, hsa-miR-500a-5p, hsa-miR-215-5p, hsa-miR-548k, hsa-miR-7852-3p, hsa-miR-4650-3p, hsa-miR-190b-5p, hsa-miR-148a-5p,
hsa-miR-3616-5p, hsa-miR-134-5p, hsa-miR-3941, hsa-miR-3164, hsa-miR-124-3p, hsa-miR-1303, hsa-miR-146a-5p, hsa-miR-5192, hsa-miR-7158-3p, hsa-miR-140-5p, hsa-miR-4729, hsa-miR-92a-3p, hsa-miR-155-5p, hsa-miR-449b-3p, hsa-miR-4670-3p, hsa-miR-5589-3p, hsa-miR-362-3p, hsa-miR-6823-3p, hsa-miR-548ay-5p, hsa-miR-1-3p, hsa-miR-548av-5p, hsa-miR-548a-5p, hsa-miR-511-3p, hsa-miR-1277-5p, hsa-miR-548w,
hsa-miR-4693-5p, hsa-miR-520f-3p, hsa-miR-6751-3p, hsa-miR-559, hsa-miR-142-3p, hsa-miR-4644, hsa-miR-4778-5p, hsa-miR-4720-3p, hsa-miR-548as-5p, hsa-miR-676-3p, hsa-miR-190a-5p, hsa-miR-192-5p, hsa-miR-5706, hsa-miR-203b-3p, hsa-miR-548am-5p, hsa-miR-548ak, hsa-miR-590-3p, hsa-miR-7-5p, hsa-miR-548ad-5p, hsa-miR-335-5p, hsa-miR-548j-5p, hsa-miR-204-5p, hsa-miR-6820-3p, hsa-miR-363-3p, hsa-miR-2355-3p,
hsa-miR-615-3p, hsa-miR-516b-5p, hsa-miR-8054, hsa-miR-512-3p, hsa-miR-4703-5p, hsa-miR-6507-3p, hsa-miR-6073, hsa-miR-132-3p, hsa-miR-4782-5p, hsa-miR-3908, hsa-miR-25-3p, hsa-miR-548b-5p, hsa-miR-573, hsa-miR-548ar-5p, hsa-miR-1199-5p, hsa-miR-548y, hsa-miR-34a-5p, hsa-miR-4661-5p, hsa-miR-548d-5p, hsa-miR-4789-5p, hsa-miR-548ap-5p, hsa-miR-145-5p, hsa-miR-32-5p, hsa-miR-450a-5p, hsa-miR-548bb-5p,
hsa-miR-892a, hsa-miR-548au-5p, hsa-miR-6074, hsa-miR-150-5p, hsa-miR-20b-3p, hsa-miR-603, hsa-miR-605-5p, hsa-miR-3118, hsa-miR-548aq-5p

microRNA set: interleukin-27-mediated signaling pathway (GO:0070106)
